Gene set: cerebral infarction
Species: Homo sapiens
Database: Harmonizome dataset GAD Gene-Disease Associations
Set type: disease
Association: gene-disease associations curated from genetic association studies
Measurement: genetic association by data aggregation from genome-wide association and other genetic association studies

Genes (23):
- FGB (fibrinogen beta chain)
- TBXAS1 (thromboxane A synthase 1)
- GP1BA (glycoprotein Ib platelet subunit alpha)
- MTHFR (methylenetetrahydrofolate reductase)
- CYP4A11 (cytochrome P450 family 4 subfamily A member 11)
- TBXA2R (thromboxane A2 receptor)
- FGA (fibrinogen alpha chain)
- TNF (tumor necrosis factor)
- APOE (apolipoprotein E)
- LIPC (lipase C, hepatic type)
- IL1B (interleukin 1 beta)
- IL1RN (interleukin 1 receptor antagonist)
- LDLR (low density lipoprotein receptor)
- XK (X-linked Kx blood group antigen, Kell and VPS13A binding protein)
- ESR1 (estrogen receptor 1)
- PTGIS (prostaglandin I2 synthase)
- F2 (coagulation factor II, thrombin)
- NCF1 (neutrophil cytosolic factor 1)
- F5 (coagulation factor V)
- AGTR1 (angiotensin II receptor type 1)
- ACE (angiotensin I converting enzyme)
- IL1A (interleukin 1 alpha)
- AGT (angiotensinogen)
